Organism: Homo sapiens
Source: Enrichr library HuBMAP ASCT plus B augmented w RNAseq Coexpression
Set type: marker genes of a cell type
Resource: https://hubmapconsortium.github.io/ccf-asct-reporter/

Genes (97):
EPHA8 ZDHHC22 CAMKV SRRM3 APLP1 SLC8A2 COL26A1 CACNG7 CCDC92B MAPK4 JPH3 UNC5D FBN3 IGFBPL1 CXXC4 ADGRB2 PCDHAC1 KCNB2 DISP3 ZFHX2 ST8SIA2 ASTN1 CCDC177 KCNQ2 MAGEL2
FRAS1 TMEM200C KIF1A ENTREP2 TMEM59L IGDCC3 NKAIN1 WNK2 TUBB2B VANGL2 PHF21B PCDH8 SALL3 RCOR2 ADCY5 CACNG4 CCKBR CLDN6 SNAP91 SYT3 SOX3 ERC2 PPM1E NCAN SEMA5B
C2CD4C SPSB4 PCDHA11 MARK1 PCDHA2 MPP2 PCDHAC2 PRR36 SH3GL3 TMEM178B TMEM151B HCN4 LINGO1 ZIC3 EFNB3 CELF3 OGDHL MEIS3 GRID2 CNTFR NDRG4 NXPH2 MSI1 GAL3ST3 BRSK2
DPYSL5 RIMS4 STOX2 BMP7 UNC13A PCDHA12 PRKCG SYT13 CACNA1B CBLN1 RHBDL3 RND2 KCNJ4 CTNND2 SULT4A1 GDAP1L1 RPRM CASKIN1 SOX2 TMEM179 EPHA7 MAPK8IP1

Gene set: Pacemaker Cardiomyocyte (id:484)
